# Bruck syndrome

Organism: Homo sapiens
Source: Orphanet rare diseases and associated genes

A rare genetic bone disease characterized by the association of osteogenesis imperfecta and congenital joint contractures.

Associated genes (2):
- FKBP10 (FKBP prolyl isomerase 10): disease-causing germline mutation(s) (loss of function), PMID:22085994 PMID:22949511 PMID:22689593
- PLOD2 (procollagen-lysine,2-oxoglutarate 5-dioxygenase 2): disease-causing germline mutation(s) (loss of function), PMID:15523624 PMID:22689593

Identifier: ORPHA:2771
Parent terms: is a Primary bone dysplasia with decreased bone density; is a Rare disease with dentinogenesis imperfecta
